# NAD+ binding

Organism: Bos taurus
Source: Gene Ontology annotations
Aspect: molecular function
Evidence codes: IBA biological aspect of ancestor; IEA electronic annotation; ISS sequence or structural similarity

Binding to the oxidized form, NAD, of nicotinamide adenine dinucleotide, a coenzyme involved in many redox and biosynthetic reactions.

Genes annotated directly (4):
- CRYL1 (crystallin lambda 1): enables, IEA; ISS
- UXS1 (UDP-glucuronate decarboxylase 1): enables, IEA; IBA
- SIRT5 (sirtuin 5): enables, IEA; ISS
- HPGD (15-hydroxyprostaglandin dehydrogenase): enables, ISS

Genes annotated directly: enables, IEA (13):
- A0A3Q1LS03
- ALDH1A1 (aldehyde dehydrogenase 1 family member A1)
- ALDH1A3 (aldehyde dehydrogenase 1 family member A3)
- EHHADH (enoyl-CoA hydratase and 3-hydroxyacyl CoA dehydrogenase)
- HADH (hydroxyacyl-CoA dehydrogenase)
- HADHA (hydroxyacyl-CoA dehydrogenase trifunctional multienzyme complex subunit alpha)
- LOC617301 (UDP-glucuronic acid decarboxylase 1-like)
- SIRT1 (sirtuin 1)
- SIRT2 (sirtuin 2)
- SIRT3 (sirtuin 3)
- SIRT4 (sirtuin 4)
- SIRT6 (sirtuin 6)
- SIRT7 (sirtuin 7)

Identifier: GO:0070403
Synonyms: NAD (oxidized) binding; oxidized NAD binding; oxidized nicotinamide adenine dinucleotide binding
Parent terms: is a anion binding; is a NAD binding
